PMC6547541-13059 2019 1713 MOESM2 ESM.xlsx-Betw UP-Unnamed 29
Homo sapiens, Enrichr library Rummagene signatures

Study: PMC6547541
Set type: gene sets mined from supplementary tables of open-access papers
Resource: https://rummagene.com/

Labelled up (59):
- EGF (epidermal growth factor)
- ELOB (elongin B)
- HAX1 (HCLS1 associated protein X-1)
- HEY1 (hes related family bHLH transcription factor with YRPW motif 1)
- HSPA9 (heat shock protein family A (Hsp70) member 9)
- INS (insulin)
- MAPRE3 (microtubule associated protein RP/EB family member 3)
- NCK2 (NCK adaptor protein 2)
- NKX2-2 (NK2 homeobox 2)
- NR0B1 (nuclear receptor subfamily 0 group B member 1)
- PEX14 (peroxisomal biogenesis factor 14)
- PFN1 (profilin 1)
- PHB2 (prohibitin 2)
- PIN1 (peptidylprolyl cis/trans isomerase, NIMA-interacting 1)
- POLR2E (RNA polymerase II, I and III subunit E)
- POMC (proopiomelanocortin)
- POU2F3 (POU class 2 homeobox 3)
- PPP1CA (protein phosphatase 1 catalytic subunit alpha)
- PRDM1 (PR/SET domain 1)
- PSMB5 (proteasome 20S subunit beta 5)
- PSMC2 (proteasome 26S subunit, ATPase 2)
- PSMD4 (proteasome 26S subunit ubiquitin receptor, non-ATPase 4)
- PSME1 (proteasome activator subunit 1)
- RAB26 (RAB26, member RAS oncogene family)
- RHOD (ras homolog family member D)
- RORB (RAR related orphan receptor B)
- RPL11 (ribosomal protein L11)
- RPL31 (ribosomal protein L31)
- RPL4 (ribosomal protein L4)
- RPS21 (ribosomal protein S21)
- RPS6KA5 (ribosomal protein S6 kinase A5)
- RUNX1T1 (RUNX1 partner transcriptional co-repressor 1)
- SERPINE2 (serpin family E member 2)
- SLC2A14 (solute carrier family 2 member 14)
- SLC2A3 (solute carrier family 2 member 3)
- SLC61A1 (solute carrier family 61 member 1)
- SLC7A7 (solute carrier family 7 member 7)
- SLIT3 (slit guidance ligand 3)
- SNAI2 (snail family transcriptional repressor 2)
- SNTB1 (syntrophin beta 1)
- SSBP3 (single stranded DNA binding protein 3)
- SUSD4 (sushi domain containing 4)
- SYT11 (synaptotagmin 11)
- TAF9 (TATA-box binding protein associated factor 9)
- TBL1X (transducin beta like 1 X-linked)
- TBL1Y (transducin beta like 1 Y-linked)
- TCEAL1 (transcription elongation factor A like 1)
- TEAD3 (TEA domain transcription factor 3)
- TMEM130 (transmembrane protein 130)
- TMSB4X (thymosin beta 4 X-linked)
- TRAPPC5 (trafficking protein particle complex subunit 5)
- TRIM6 (tripartite motif containing 6)
- TRIM7 (tripartite motif containing 7)
- TSPYL2 (TSPY like 2)
- USP2 (ubiquitin specific peptidase 2)
- VEGFB (vascular endothelial growth factor B)
- YBX1 (Y-box binding protein 1)
- ZFP36L2 (ZFP36 like 2 zinc finger CCCH-type)
- ZNF385A (zinc finger protein 385A)
